Organism: Homo sapiens
Source: miEAA, miRPathDB WikiPathways mature

microRNAs (103):
hsa-miR-28-5p, hsa-miR-155-5p, hsa-miR-5590-5p, hsa-miR-130b-3p, hsa-miR-19a-3p, hsa-miR-20a-5p, hsa-miR-105-5p, hsa-miR-203a-3p, hsa-miR-23a-3p, hsa-miR-181a-5p, hsa-miR-34b-5p, hsa-miR-9-5p, hsa-miR-125b-1-3p, hsa-miR-185-5p, hsa-miR-148a-3p, hsa-miR-499a-3p, hsa-miR-3177-5p, hsa-miR-141-3p, hsa-miR-330-3p, hsa-miR-144-3p, hsa-miR-433-3p, hsa-miR-6798-5p, hsa-miR-27a-3p, hsa-miR-106b-5p, hsa-miR-34a-3p,
hsa-miR-29b-3p, hsa-miR-106a-5p, hsa-let-7f-2-3p, hsa-miR-145-5p, hsa-miR-6789-5p, hsa-miR-152-3p, hsa-miR-29b-1-5p, hsa-miR-135b-5p, hsa-miR-132-3p, hsa-miR-135a-5p, hsa-let-7c-5p, hsa-miR-17-5p, hsa-miR-625-3p, hsa-miR-124-3p, hsa-miR-206, hsa-miR-4789-3p, hsa-miR-6718-5p, hsa-miR-4766-3p, hsa-miR-335-5p, hsa-miR-33b-5p, hsa-miR-208a-3p, hsa-miR-6826-5p, hsa-miR-744-5p, hsa-miR-203b-5p, hsa-miR-200a-3p,
hsa-miR-8078, hsa-miR-544a, hsa-miR-6757-5p, hsa-miR-4711-3p, hsa-miR-576-5p, hsa-miR-1258, hsa-miR-21-5p, hsa-miR-708-5p, hsa-miR-4720-3p, hsa-miR-3197, hsa-miR-208b-3p, hsa-miR-4804-3p, hsa-miR-106b-3p, hsa-miR-1185-2-3p, hsa-miR-125a-5p, hsa-miR-574-3p, hsa-miR-410-5p, hsa-miR-7978, hsa-miR-223-3p, hsa-miR-451a, hsa-miR-98-5p, hsa-miR-200b-3p, hsa-miR-590-5p, hsa-miR-4699-5p, hsa-miR-22-3p,
hsa-miR-10b-5p, hsa-miR-200c-3p, hsa-miR-125b-5p, hsa-miR-138-5p, hsa-miR-1185-1-3p, hsa-miR-5572, hsa-let-7a-5p, hsa-miR-95-3p, hsa-miR-1181, hsa-miR-2355-3p, hsa-miR-499a-5p, hsa-let-7e-5p, hsa-miR-6740-5p, hsa-miR-486-5p, hsa-miR-1537-5p, hsa-miR-146a-5p, hsa-miR-33a-5p, hsa-miR-4641, hsa-miR-3942-5p, hsa-miR-370-3p, hsa-miR-98-3p, hsa-miR-18a-5p, hsa-miR-3692-3p, hsa-miR-300, hsa-let-7i-5p,
hsa-miR-4703-5p, hsa-miR-4693-5p, hsa-miR-429

microRNA set: Adipogenesis
